Gene set: Chromosome 11q trisomy
Species: Homo sapiens
Database: Enrichr library Rare Diseases GeneRIF ARCHS4 Predictions
Set type: genes associated with a disease
Resource: https://www.ncbi.nlm.nih.gov/gene/about-generif

Genes (200):
CTPS1, PDCD11, HNRNPA3, GCN1, UBR5, SRRM2, ANKRD17, TGFBRAP1, CHD4, USP36, PRPF8, NDC1, SSRP1, XRCC5, CDCA7, POLE, STK26, BAHCC1, SUPT16H, G3BP1, SF1, NUFIP2, RPTOR, ETF1, HSPD1,
YLPM1, XPOT, WDR43, TASOR2, LARP1, TSR1, RBM15, DIDO1, MCM7, PNN, BAZ1B, IPO5, PAICS, RRP1B, TRA2B, RPS6, IMPDH2, KPNB1, TARS1, HNRNPUL1, WASH5P, EIF4B, RREB1, TICRR, USP24,
GATAD2A, RFWD3, MDN1, SRSF1, AGO2, SMARCC1, ANKLE2, RCC2, ZKSCAN8, NAT10, L1TD1, TCF20, SRSF10, ILF3, NCAPD2, HSP90AB1, CAD, ABCE1, EIF3A, CDK6, TOPBP1, TXLNG, PABPC4, ZNF207, NCAPD3,
XPO1, FUS, SRSF2, KDM3B, PTPRU, SYNCRIP, PLK4, NOP2, TPR, MCM2, HEATR1, EIF3E, HNRNPA1, BCOR, UBTF, MYBBP1A, NUP153, NCAPG2, RCC1, ARID1A, RANBP2, PFAS, AK2, LDHB, GTF3C4,
NSUN2, SMC4, NAA50, SP1, PABPC1, DDX21, SNRNP200, ANAPC1, PARP1, DHX9, JRK, STT3B, UBR4, TOP2B, PRKDC, ESYT2, PRRC2A, HUWE1, TAF4B, ABCC1, ICE1, PDS5A, UBP1, DHX15, URB1,
DHX37, NUP210, NASP, WAPL, SFPQ, TMPO, PPP1CC, HNRNPA2B1, EP300, NUCLEOLIN, EIF3B, ANKRD27, DDX18, CNOT1, HNRNPF, MACROH2A1, NAP1L1, UTP20, LMNB1, EP400, DDX11, SMG1, SMC1A, RFX7, SRCAP,
SPEN, KMT2D, MED13L, HCFC1, NSD1, SUZ12, INCENP, MCM4, ARHGAP11A, NOLC1, AMD1, HNRNPAB, XPO5, U2SURP, EIF4G1, HNRNPU, SPN, CDK12, POM121, CDCA7L, AFF1, ZNF609, NUP205, ATXN2L, LRPPRC,
BCLAF1, MYB, WDR4, CSE1L, DKC1, IPO7, RNF169, HNRNPD, BMS1, MCM3, SERBP1, PTBP1, POLA1, PPRC1, SF3B3, NOP14, EEF1A1, RIF1, MKI67, TRRAP, RSL1D1, ACIN1, HNRNPM, RBM12, GART
